# mesodermal cell migration (GO:0008078)

Organism: Caenorhabditis elegans
Source: WormEnrichr library Coexpression Predicted GO Biological Process 2018
Set type: genes predicted for the term from their co-expression with genes already linked to it

Genes (200):
R09E10.5, hlb-1, syd-2, Y67D8C.9, ldb-1, kpc-1, sfrp-1, pkn-1, acy-1, bicd-1, hbl-1, eya-1, jph-1, nsy-1, lrk-1, sdn-1, toca-1, uig-1, afd-1, zfp-1, unc-68, soc-2, pry-1, atf-2, twk-11,
smp-1, unc-73, B0198.3, deb-1, apa-2, F47G4.4, cam-1, unc-70, tlp-1, rgl-1, F14B4.1, cwn-2, ced-11, sax-3, rpm-1, daf-3, lam-2, unc-6, unc-129, zag-1, cdh-3, vab-23, ebax-1, epi-1, lad-2,
pat-4, hmr-1, sup-12, kal-1, ajm-1, set-30, jmjd-3.1, gpb-1, unc-36, syg-2, nsy-4, jac-1, ceh-48, cbp-1, pros-1, ptp-3, ten-1, sor-1, unc-33, rhgf-2, col-121, cwn-1, lrp-2, sup-26, gei-4,
pmk-3, frm-2, sem-4, unc-112, sym-2, daf-19, egl-19, zfh-2, nab-1, slo-1, mig-6, sdpn-1, unc-5, cfz-2, nhr-25, atgp-1, lin-10, gldi-7, sma-9, pdi-2, lin-17, R03E9.2, atg-2, dlg-1, ceh-6,
C17H11.6, efn-2, gid-2, pha-4, frm-3, puf-9, aex-3, chd-3, clec-78, grdn-1, vab-3, hif-1, exc-7, madd-2, coh-1, F43B10.1, zoo-1, hlh-30, ddr-1, unc-115, sma-1, let-19, ceh-20, ttx-1, mig-10,
plx-2, blmp-1, egl-30, shn-1, tln-1, gap-2, lgl-1, hst-3.2, dys-1, cfi-1, sup-37, spc-1, mab-20, cst-1, lrch-1, pptr-1, magi-1, ftt-2, ZC190.4, aat-3, mps-2, ptrn-1, unc-83, tsp-14, dpy-17,
rrc-1, dpy-27, egl-44, mec-8, apb-1, cpna-5, acy-3, dep-1, exc-5, elks-1, lin-59, snf-1, syd-1, cnt-2, sad-1, myrf-2, pat-2, nhr-3, tbx-2, crb-1, asd-2, kin-20, fmi-1, mig-13, dgn-1,
apl-1, unc-82, dpy-23, dsh-1, dpy-22, mig-15, klc-2, vav-1, col-76, alg-1, lit-1, jnk-1, syg-1, twf-2, hsp-3, ina-1, che-3, bug-1, tag-196, rho-1, unc-44, let-4, stn-1, egl-46, let-526
